Organism: Mus musculus
Source: miEAA, miRTarBase mature

microRNAs (15):
mmu-let-7b-5p, mmu-miR-133a-3p, mmu-miR-15a-5p, mmu-miR-1a-3p, mmu-miR-223-3p, mmu-miR-296-3p, mmu-miR-298-5p, mmu-miR-30e-5p, mmu-miR-324-3p, mmu-miR-466d-5p, mmu-miR-466i-5p, mmu-miR-466k, mmu-miR-466l-5p, mmu-miR-758-3p, mmu-miR-7b-5p

microRNA set: Igf1r
